Transcription factor: ZNF609 (zinc finger protein 609)
Species: Homo sapiens
Database: ChEA3 tissue library, colon
Content: genes co-expressed with the factor in samples of this tissue

Co-expressed genes (300):
SETD2, WNK1, RFX7, PRRC2C, CLASP1, BPTF, SPEN, KMT2A, SETD5, YLPM1, KAT6A, EP300, MED13L, CREBBP, LATS1, SON, NIPBL, CBL, WDFY3, TNRC6A, KAT6B, ZKSCAN8, KIF1B, ERC1, USP32,
ZMYM4, ANKRD50, ATXN1L, FBXO11, GPATCH8, SMARCC2, TET3, ARID1A, EP400, SMG6, KDM3B, NSD1, PRRC2B, MYCBP2, RUFY3, CDK12, MAP4, MLLT10, BOD1L1, RC3H2, ASH1L, CELF1, TRIP12, CBX5, WDR26,
RSF1, ATF7IP, CSNK2A2, FAM193A, NSD3, QSER1, TRIM44, ELK4, ZNF318, WAC, ASXL2, MECP2, INO80, DDI2, GSK3B, LARP1, FMNL2, SRCAP, BRWD3, HIVEP1, HERC1, RAI1, OTUD4, NCOA6, TP53BP1,
BRAF, ZFHX2, JARID2, HIPK1, MACF1, JMJD1C, USP24, PSME4, TAF3, MTOR, NOTCH2, HIPK2, MTCL2, SUPT6H, MTMR9, CCDC88A, PHF8, HIVEP2, CHD8, LARP4B, AGO2, DCAF7, AKAP11, DENND4A, HELZ,
NFAT5, BRD3, TLK2, TANC2, PAK2, BRD10, MOB1B, YEATS2, RP11-274B21.1, ATXN7, ATXN2, KMT2D, FOXJ3, RAD54L2, TP53BP2, HUWE1, GATAD2B, SIK2, ADNP, TRRAP, ARHGAP35, ATP11A, GTF3C1, SCAF8, MED13,
MAML1, KANSL1, ZNF516, CEP170, MAPK1IP1L, ZBED6, UTRN, ZNF236, SIN3A, UBR4, ZNF532, RAB3GAP2, TRIO, PAFAH1B1, NSD2, OTULIN, BBX, DNAJC13, PHC1P1, ZC3H13, AGO1, ITSN1, RBFOX2, UBN2, SSH1,
PIP4K2B, RBSN, ZNF652, ARHGAP21, TJP1, YTHDC2, KMT2C, HCFC1, TASOR2, SMARCC1, USP31, ZNF592, MAP4K4, RNF111, ZCCHC2, SCAF11, ZNF618, SYNJ1, STRN, CEP68, HERC2, RAPGEF2, EIF3A, ANKRD17, ABI2,
IPO8, ZNF496, PTPN12, HMGXB4, CNOT6, ARHGEF12, UBE4B, PCNX1, NBPF19, UBXN7, TAOK1, CCDC50, PRPF8, ANKRD11, SOS1, GID4, SH3PXD2B, TBC1D9, CLCN6, TSSK4, TSC1, BICD2, DYNC1H1, FBXO30, GNB1,
NUP153, RNMT, ALMS1, MVB12B, PIK3CA, CDC42BPA, PHF2, WDR7, HECTD4, PUM1, CHD6, ARID2, CHD7, PTK2, TEAD1, EIF4G3, SPIRE1, CDK17, BCORL1, USP34, ZFYVE26, UBAP2L, DICER1, POM121, SETX,
CAMSAP2, PRKCA, SP1, SMG1, R3HDM1, GON4L, TMCC1, EXTL3, STX2, RANBP2, ZNF623, ZC3H11A, VIRMA, ZC3H12C, DLG5, SIPA1L1, KMT2E, MTMR12, EPG5, KIAA1958, RP11-632K20.7, IGF1R, BLTP3B, UBR5, SESTD1,
SMCR8, LRCH1, RBM26, RBMS2, LSM14A, CHD4, IPO9, LRP6, INPP5F, ZCCHC14, CHD9, PIKFYVE, DENND5A, ZFP91, JMY, SLC35B4, AFF4, ABCC1, PRKCE, ZBTB5, KDM2B, BPNT2, SNTB2, PBRM1, TNRC6C,
CLIP1, RASAL2, NCOA3, ICE1, ASAP1, POGZ, SMAD4, ZNF106, EIF2AK2, UBE3A, USF3, TRIM33, SCRN1, PTPN11, ZBED4, GOLGA8K, TAB2, FBXO10, RFX3, PUM2, TULP4, ZNF175, FGD6, CDC73, KDM5A
